Organism: Homo sapiens
Source: GeneSigDB
Tissue: Kidney
Study organism: Human
Platform: Custom cDNA Array
Source paper: PMID 15613424, Table2a1

Genes (4):
- FGFR1 (fibroblast growth factor receptor 1)
- FGFR4 (fibroblast growth factor receptor 4)
- KCNQ1OT1 (KCNQ1 opposite strand/antisense transcript 1)
- MST1R (macrophage stimulating 1 receptor)

Signature: Kidney_Fraipont05_8genes
TABLE 2. Identity of the gene clusters discriminating adenomas from carcinomas; IGF-II cluster
